Organism: Macaca mulatta
Source: Gene Ontology annotations
Aspect: molecular function
Evidence codes: IEA electronic annotation

Genes annotated directly (1):
- CSF3R (colony stimulating factor 3 receptor): enables, IEA

GO term: granulocyte colony-stimulating factor binding
Binding to granulocyte colony-stimulating factor, G-CSF.
Identifier: GO:0051916
Synonyms: G-CSF binding; granulocyte colony stimulating factor binding
Parent terms: is a cytokine binding
